# DNA N6-methyladenine demethylase activity

Organism: Homo sapiens
Source: Gene Ontology annotations
Aspect: molecular function
Evidence codes: EXP inferred from experiment; IEA electronic annotation; ISS sequence or structural similarity

Catalysis of the reaction: 2-oxoglutarate + an N6-methyl-2'-deoxyadenosine in DNA + O2 = a 2'-deoxyadenosine in DNA + CO2 + formaldehyde + succinate.

Genes annotated directly (2):
- ALKBH1 (alkB homolog 1, histone H2A dioxygenase): enables, EXP PMID:30017583; EXP PMID:30392959; IEA
- ALKBH4 (alkB homolog 4, lysine demethylase): enables, IEA; ISS

Identifier: GO:0141131
Synonyms: DNA N(6)-methyladenine demethylase activity
Parent terms: is a 2-oxoglutarate-dependent dioxygenase activity; is a DNA demethylase activity
